Organism: Homo sapiens
Source: ChIP-Atlas target genes
Method: ChIP-seq peaks within 1 kb of the transcription start site, averaged over public experiments; at most 1,000 genes are listed

Genes ranked by mean peak score (1000):
OLIG2, ETS2, YWHAB, RPS6KA2, PINX1, SH2D3C, DYRK1B, ASMTL, SPRY3, LRP6, OLIG1, NUP155, WFIKKN1, RIMOC1, LARP1, TFAP2A, IFNAR1, INPP5F, ADRB2, PCNA, MMUT, CENPQ, OSER1, TIAM1, HOMEZ,
MTMR4, NOP16, HIGD2A, FBH1, ANKRD16, REEP6, PCSK4, TMED7-TICAM2, TMED7, LRRC8B, RBMXL1, KYAT3, CA5B, FBXO27, BCKDHB, UBE2Q1, DRC8, USP32, ABT1, ZMPSTE24, SIRT2, NFKBIB, TRAPPC9, ZNF565, ZNF146,
STAT6, SPOP, CMBL, COL4A4, COL4A3, RAB3A, TSHZ3, DYRK3, TSC22D4, GLI3, MSRB1, PPP1R11, MDM2, TXNDC11, SCAPER, EOLA1, AASS, EVI5L, BRD3OS, ORC4, MBD5, FBXW8, CDC50A, RAB43, CNDP2,
NABP1, HES1, TRDMT1, PRMT2, CASC3, MACIR, PEBP1, HHIPL2, KIAA1586, STYX, CNTRL, C5, AFG3L2, BRWD1, HACL1, BTD, TAGLN2, MARCHF6, ITSN1, CRYZL1, PDP2, PANK2, CACNB4, SCN9A, HS3ST3B1,
VPS26C, TCF7L2, ZBTB35, VPS13A, VEZT, FGD6, TAMM41, HPS5, GTF2H1, MTMR14, TNFAIP8, KCNN1, EXD1, CHP1, TXNL4A, RBFA, PTMS, HPSE, CACNB3, GPN3, FAM216A, CC2D1B, LRCH4, FBXO24, ZMYM6,
SLC25A42, DDA1, USPL1, HMGB1, TESK2, DAD1, HEBP1, CPPED1, BLVRB, DSTYK, EMX2, MCTP1, GTF2IRD2B, CERS5, SLAIN2, CDC42, NRL, DCAF11, CCNI, TMEM52, AMPH, ARL6IP1, TCF3, TRIB1, SYNCRIP,
GATD3B, GATD3, CTH, TGFBR3, PMP22, PPP1R18, MSRB2, TEF, RBL1, CDKL2, PRR14, GUK1, MICU1, TPMT, KDM1B, SOWAHD, RPS4X, POLI, ZNF292, BHLHE40, SP4, ZNF233, RSPH1, ANK3, ZSWIM9,
LIG1, CORO1C, HOXC13, ACER2, WDR55, TMEM164, HS3ST3A1, RBFOX2, LTBP4, CDC23, LDHB, MPC1, PPM1D, DBT, AVPI1, YME1L1, PRDX1, TTC4, DDT, RRAGC, LIN52, ALDH6A1, ABCC4, GET4, OS9,
CNR1, AK7, CLIC4, PKNOX1, KCND3, BRPF1, DDTL, NUMBL, PIN1, PRXL2B, PNPLA8, FNIP1, CDK5RAP3, ABCD3, YJU2B, KCTD15, BCAP31, ABCD1, PIM1, GK, TENT5C, FNDC3A, ZCWPW1, MEPCE, ANKRD28,
CYLD, LMNA, ZNF383, PCNT, C21orf58, PPIP5K2, GIN1, CATSPERG, TRIM24, SPTBN4, RNF43, ENO1, UMAD1, CCNF, CAMK4, BAG6, MAGI3, RGS3, PTPN4, CBR3, FAM185A, NRSN2, CD55, GRK3, GABBR1,
BCL3, KRAS, WDFY2, SMIM10L2B, JAK1, RSRP1, RPL27, ERICH6, MAP3K3, LNPEP, TDP2, RAB11B, ACOT13, PYCR2, SLC25A32, MFSD12, DCAF13, RSPH3, ARHGAP5, PPARD, SLC33A1, HMGA2, INKA2, DDX20, ATP2B1,
PHF5A, ACO2, FOXN2, POLR2J3, PEF1, SAR1A, PRSS35, USP16, CDK18, TUBA1C, EFCAB14, VPS37A, MXI1, LRRC42, IFT25, CNOT7, SPRY2, ERBB3, LOC101927572, ALKBH6, NAGK, KNTC1, SETD1A, SERTAD3, ITGA3,
RPS6KA5, DGLUCY, MRPL55, SLC29A4, GABARAP, CDK4, CGGBP1, ACTN1, PLD6, ZBTB45, FAM86B1, CNOT4, MEMO1, HOXB13, RRM2B, RPS19, PTCH1, ZBTB40, IRX5, RNASEH1, CXADR, ARL17B, ARL17A, ATXN3, SCN3B,
USP31, LZTS3, CENPW, ECE1, MRPS31, SLC24A1, INTS14, DNAJC28, EIF2S1, ATP6V1D, SLC22A4, CDC7, SOWAHC, SEPTIN10, SKIDA1, CAMKK1, UPF3A, ASMT, SRCAP, LOC730183, PDE4D, LRRC8C, URB1, ATAD2, PICALM,
TRIM21, TMEM131, MIIP, LTN1, AHCYL2, CARS2, PRPF38B, SLC39A11, TRIM37, STMP1, SMG7, SEC22C, NFKBIL1, ATP6V1G2, E2F6, RALY, GTF2H4, BIRC5, GPR78, DHDDS, CDS2, TSC1, LACC1, GFI1B, FBRS,
CCDC122, CASP8, MTRFR, AKR1A1, ATG101, ZBTB18, DHTKD1, YIF1B, SLC16A7, CCDC77, SLC38A12, NAT9, CLP1, PSMG1, SND1, OSBPL1A, PIK3R3, FHIP1B, B9D1, TCTN1, NOLC1, GCDH, SNX8, ME1, DENND4A,
FAM117A, NUP133, MINDY2, GBA1, FYN, DOLPP1, ST3GAL6, IMP3, BBLN, SENP8, MYO9A, MTFR1L, MORC3, DHRS12, TMEM97, STX16, CHEK1, ADAMTS3, CASTOR1, ZNF860, OSBPL10, NCAPH2, LMF2, USP27X, ITPR1,
ARG2, IGF2BP1, KDM5A, NAMPT, JAKMIP2, TOB1, SDE2, VPS26A, SMG1, TPRKB, LRIG1, BRD10, TC2N, HMCES, CTNNBIP1, ERBIN, SESN1, GMNN, CEP57L1, CCDC88A, H2BC26, WDR25, WARS1, SEMA4D, PKN2,
RC3H1, MPP3, EMD, YWHAQ, AJUBA, GOLGA3, SPPL2A, KPNA2, ZCCHC3, ERLIN2, ULBP1, PJA2, MATK, NCAPD2, MRPL51, NKTR, FLOT1, ZNF529, SPRING1, RNFT2, HEXIM1, CCNE1, PUF60, PLAGL1, SRP9,
INF2, IKZF5, B3GNT3, ACADSB, POFUT2, PBX2, EXOC1, SOAT1, HIBADH, ADSS2, ZNF790, ZNF382, SETD5, SAMD4B, KPNB1, PWWP2A, DERL3, MAP4, ARHGAP21, ALDH7A1, EMP3, ITPR3, NRN1, AGFG2, ZNF654,
EEF2KMT, GALE, CCDC59, SOD1, AGGF1, CUL3, MED20, BYSL, SEC23A, RABGAP1L, CEP20, LOX, IPO4, WHR1, DXO, ZNF181, SEPTIN9, PABPC1, ACTR3, MAP2K1, TMEM255B, SREBF2, NIFK, PPP4R3A, PCCA,
CD82, WASF2, SPSB2, SYNGR4, SLC1A5, ING1, SPACA6, ATG5, CACUL1, NBPF12, UBC, TRIP12, TIMM44, PHLPP1, FBXO36, ALDOA, ASCC1, ANAPC16, TCAF2, DPYSL2, RAB4B, PSMD9, HPD, DNA2, ACVR1,
TMEM116, PGAP2, ERP29, ATP5MJ, ETF1, BMI1, ZCCHC24, TCF4, SGO2, RET, DDB2, TOM1, PRR19, PAFAH1B3, DNAJC21, SLC2A1, ACBD7, PAN3, NOTCH2NLB, ZNF335, SYNJ1, SKIC2, NELFE, MECR, MAPK7,
GIPC1, SMPD1, RAB11A, MARCHF8, PRC1, HECA, GTPBP1, POLD4, CBR1, ZSWIM6, TOB2, TM9SF4, DIAPH1, WDR62, THAP8, PARP2, SH3BGRL3, PYGO2, LOC101928120, GPATCH8, TMBIM4, CBX4, PIP4K2B, CSPP1, CTNNB1,
ANKRD50, TMEM242, SALL2, SLCO4A1, RPL5, MYO9B, HAUS8, POLR3B, XPC, LSM3, MTPN, LUZP6, SNUPN, SLBP, LUC7L2, CDC73, TMEM120A, KCTD9, CDCA2, ZNF470, GPBP1, CAPRIN2, CAMTA1, HSD17B12, IQUB,
DCXR, CNNM2, CPEB2, MRPL24, ITGB3BP, EFCAB7, ZNF423, GRAP, SUZ12, SPATA24, NSG1, CD99, BPHL, PSMC4, MTARC1, MAP2K4, ZNF793, TMEM198, MCM3, CHPF, UST, MAD2L2, CNTROB, WDR87, SIPA1L3,
AATF, CCSAP, C8orf82, NOTCH2NLC, NFYC, PITRM1, HILPDA, SGCA, PPP2R5A, PNMA2, GPHRB, WASHC2A, RBBP6, PLK4, GRAPL, KRI1, PANK1, NID1, FAM86B2, FBXL12, EIF3D, DDRGK1, SLC25A23, ZNF674, USP34,
SPRYD7, RRN3, JUND, DVL2, DST, BEND6, TMEM14B, PKM, HNRNPA2B1, CBX3, ACADM, USP37, ORC2, MTHFD1, CNOT9, RIC8B, GTF2H2C, CACNB1, EFNB3, ZNF768, CCNT2, STAT1, ITPR2, TPD52L2, AMOTL2,
SPATA1, IBA57, GNG5, FOXD2, EZH1, EP300, RTF2, METTL8, DCAF17, ETV3, ZNF451, RNGTT, UACA, TMEM94, CBX8, SYT2, GGNBP2, PABIR3, PABIR2, VAMP1, MLH1, MFAP3, FAM114A2, EPM2AIP1, HIBCH,
CDKN3, WDR19, RBX1, KCNA6, LGMN, EIF2D, TMTC4, DDI2, ARFGEF2, SLC35A4, PCIF1, APBB3, ZSCAN2, ZDHHC2, JPT2, RFC2, SMIM8, LBR, CFAP20, CCDC146, SYDE2, LARP4, SMARCD2, SIPA1L1, RCN2,
NUF2, TOR1AIP1, PTTG1IP, CRBN, ZNF503, WASF1, IDI1, CDC40, ALG1L1P, PRPSAP2, CELF6, CC2D1A, BRME1, RAB5A, PPP1R3F, EFHB, RAB1A, LRRC3, ZNF594, AMD1, TBC1D5, GCNT2, YARS1, S100PBP, HSPA8,
SDC2, NREP, LYSMD3, TBC1D30, RMI1, RCCD1, HNRNPK, GNS, SEZ6L2, ASPHD1, TXN2, MGAT1, KLHDC10, CLTC, UBR7, STMN1, GON7, ZFP30, DOCK11, UBIAD1, LYPD5, SLC12A2, METTL9, ICE1, MCM5,
RGL2, FBXO48, DUSP6, CDK19, APLF, NSD3, STARD4, FRAT2, CALCOCO1, ENOX1, NBPF11, SH3GLB1, NIPSNAP1, NDRG2, KIAA0930, ARHGEF40, KCNMA1, PDP1, CZIB, PPFIBP1, GTF2H2, UBE2B, CDKL3, SLC25A51, NUCKS1,
JRKL, CCDC82, AMOT, RPL37, FZD4, FASTKD4, RPUSD4, NOTCH2, MDC1, SIRAL1, DROSHA, C5orf22, MAT2B, STK4, RNASET2, INVS, ERP44, SLC25A45, ZNF408, FBXO33, ARHGAP1, ZNF771, RHEB, SOD2, FAM89A,
CIC, CDC14A, YEATS4, TIMCC, ABCA7, GNB2, MORC2, MDM4, ALDH4A1, RPRD1A, CASP9, CANX, PPP1R3E, MTHFR, HADHB, HADHA, EXOSC5, CLCN6, ZNG1A, BCKDHA, CTCF, UBE2Z, RELL1, JUN, TMEM53,
HSD17B10, ARMH1, LBX1, CREBRF, PNKP, RPS27L, RMND1, RLIM, MMADHC, LSG1, IKBIP, DCPH1, APAF1, TMEM59, VPS29, RAD9B, DDX3X, MAP3K21, SORBS1, NEDD4L, UBTD1, MMS19, GSPT1, CECR2, ZNF829,
ZNF571, ZNF568, ZNF540, USP9X, TM2D2, MRPL45, ARHGEF18, ADAM9, TNIK, NUP153, SPTAN1, RARA, RNF207, CAMSAP1, TIMM8A, SGCG, PTGER2, QTGAL, ATAD3A, SNAP47, ROBO3, MIGA2, FBN2, ZNF438, YKT6,
PGK1, TMEM222, PRKAR1A, ERG, USP15, ISYNA1, IGDCC4, COL13A1, ADAM17, OTUD7B, NDUFS7, UBR5, TEP1, SLC35B1, STAT2, ELOVL1, CNOT2, ACP6, RUVBL2, GYS1, DYNC1I1, ZNF764, RAB8A, PMVK, EEF1E1,
HAPSTR1, SCAMP4, LAMP1, ADAT3, SHMT1, GTF2H2C_2, GID4, DBN1, ATPAF2, MTARC2, ZNF322, WNK3, WIPI1, PLA2G15, CHD3, KLHL32, ISG20, PRKRA, PJVK, MCCC1, TSGA10, KHSRP, C2orf15, ERGIC3, RNF34,
RNF103-CHMP3, RMND5A, IQGAP3, MYORG, KAT7, PEPD, IQCH, GNAI2, AAGAB, RAB5C, AP3S2, KLHL26, GATA6, SMDT1, GPR108, CITED1, PCK2, ELAVL3, CST3, THOC3, USF3, ORAI1, HMGCLL1, SACK1D, TAF9

Factor: ZFP2 (ZFP2 zinc finger protein)
